# MP_ABNORMAL_ALPHA_BETA_INTRAEPITHELIAL_T_CELL_MORPHOLOGY

Organism: Mus musculus
Source: MSigDB 2026.2.Mm, Mammalian Phenotype Ontology

any structural anomaly of an alpha-beta T cell present in columnar epithelia such as in the gastrointestinal tract; intraepithelial T cells often have distinct developmental pathways and activation requirements

Members (12):
- Ighm (immunoglobulin heavy constant mu)
- Pigr (polymeric immunoglobulin receptor)
- Lck (lck proto-oncogene, Src family tyrosine kinase)
- Abcb1a (ATP-binding cassette, sub-family B member 1A)
- Tnf (tumor necrosis factor)
- Ccr6 (C-C motif chemokine receptor 6)
- Il2 (interleukin 2)
- Cd247 (CD247 antigen)
- Il2rg (interleukin 2 receptor, gamma chain)
- Btnl1 (butyrophilin-like 1)
- Ptprc (protein tyrosine phosphatase receptor type C)
- Rorc (RAR-related orphan receptor gamma)

Exact source: MP:0008399
